Organism: Danio rerio
Source: Alliance of Genome Resources disease annotations
Evidence codes: IEA electronic annotation

Associated genes (1):
- timm22 (translocase of inner mitochondrial membrane 22 homolog (yeast)): implicated via orthology, IEA based on TIMM22 (Hsa)

Disease: combined oxidative phosphorylation deficiency 43
A combined oxidative phosphorylation deficiency that has material basis in homozygous or compound heterozygous mutation in the TIMM22 gene on chromosome 17p13.3.
Identifier: DOID:0112116
Synonyms: COXPD43; TIMM22-RELATED DISORDER
Parent terms: is a autosomal recessive disease; is a combined oxidative phosphorylation deficiency
